# benign neoplasm

Organism: Xenopus tropicalis
Source: Alliance of Genome Resources disease annotations
Further genes annotated only to more specific terms: 721
Evidence codes: IEA electronic annotation

A disease of cellular proliferation that results in abnormal growths in the body which lack the ability to metastasize.

Associated genes (15):
- alg3 (ALG3, alpha-1,3- mannosyltransferase): implicated via orthology, IEA based on Alg3 (Dme)
- alg9 (ALG9, alpha-1,2-mannosyltransferase): implicated via orthology, IEA based on Alg9 (Dme)
- dlg1 (discs, large homolog 1): implicated via orthology, IEA based on dlg1 (Dme)
- dlg2 (discs large homolog 2): implicated via orthology, IEA based on dlg1 (Dme)
- dlg3 (discs, large homolog 3): implicated via orthology, IEA based on dlg1 (Dme)
- dlg4 (discs, large homolog 4): implicated via orthology, IEA based on dlg1 (Dme)
- erbb2 (erb-b2 receptor tyrosine kinase 2): implicated via orthology, IEA based on Erbb2 (Rno)
- hras (HRas proto-oncogene, GTPase): implicated via orthology, IEA based on Ras85D (Dme)
- kras (KRAS proto-oncogene, GTPase): implicated via orthology, IEA based on Ras85D (Dme)
- krasl (KRAS proto-oncogene, GTPase like): implicated via orthology, IEA based on Ras85D (Dme)
- lats1 (large tumor suppressor kinase 1): implicated via orthology, IEA based on wts (Dme)
- lats2 (large tumor suppressor kinase 2): implicated via orthology, IEA based on wts (Dme)
- nras (neuroblastoma RAS viral (v-ras) oncogene homolog): implicated via orthology, IEA based on Ras85D (Dme)
- scrib (scribbled planar cell polarity protein): implicated via orthology, IEA based on scrib (Dme)
- sult1a1 (sulfotransferase family 1A member 1): implicated via orthology, IEA based on SULT1A1 (Hsa)

Identifier: DOID:0060072
Synonyms: benign neoplasms
Parent terms: is a disease of cellular proliferation
Child terms with annotated genes: cell type benign neoplasm (563); organ system benign neoplasm (412); hamartoma (23)
